Organism: Homo sapiens
Source: Harmonizome dataset DGIdb Drug Targets 2026
Set type: drug
Association: protein-drug associations by data aggregation and curation
Measurement: association by data aggregation

Genes (5):
- CYP4A11 (cytochrome P450 family 4 subfamily A member 11)
- AKR1B1 (aldo-keto reductase family 1 member B)
- SLC5A7 (solute carrier family 5 member 7)
- MAPT (microtubule associated protein tau)
- VDR (vitamin D receptor)

Gene list: EPALRESTAT
A monocarboxylic acid that is 1,3-thiazolidine which is substituted on the nitrogen by a carboxymethyl group, at positions 2 and 4 by thioxo and oxo groups, respectively, and at position 5 by a 2-methyl-3-phenylprop-2-en-1-ylidene group. It is an inhibitor of aldose reductase (which catalyses the conversion of glucose to sorbitol) and is used for the treatment of some diabetic complications, including neuropathy. (Chemical Entities of Biological Interest Ontology, CHEBI_31539)
Link: https://dgidb.org/results?searchType=drug&searchTerms=EPALRESTAT
